PMC4523944-DataSheet1.PDF-18-HMG20B HMG20B
Homo sapiens, Enrichr library Rummagene transcription factors

Study: PMC4523944
Set type: gene sets mined from supplementary tables of open-access papers
Resource: https://rummagene.com/

Genes (42):
AIDA, ANXA2, ANXA2P2, AP1S3, ASH1L, CCDC83, CTSZ, DBT, DMKN, GPRIN2, HCAR1, HEXD, HIP1R, KBTBD12, KCNH5, KRTAP5-10, KRTAP5-2, KRTAP5-7, LEMD1, LIM2, MAPK15, MOB3C, MT1X, MT2A, P2RY1,
PROCA1, PRR7, RPA3, SIRPB1, SIRPG, SIX1, SLC25A15, SPATA32, STAP1, SYT1, TEKT4, TEX35, THPO, TLR3, TLR6, TMEM62, ZMYM6
